# Arrhythmic Circadian Behavior Persistence MP:0020472

Organism: Mus musculus
Source: Enrichr library MGI Mammalian Phenotype Level 4 2024
Set type: genes associated with a phenotype
Resource: http://www.informatics.jax.org/

Genes (9):
- Vipr2 (vasoactive intestinal peptide receptor 2)
- Vip (vasoactive intestinal polypeptide)
- Per2 (period circadian clock 2)
- Zfhx3 (zinc finger homeobox 3)
- Id2 (inhibitor of DNA binding 2)
- Clock (clock circadian regulator)
- Prokr2 (prokineticin receptor 2)
- Bmal1 (basic helix-loop-helix ARNT like 1)
- Per1 (period circadian clock 1)
